Organism: Arabidopsis thaliana
Source: Gene Ontology annotations
Aspect: biological process
Evidence codes: IBA biological aspect of ancestor; IMP mutant phenotype

Genes annotated directly (2):
- AT5G57710 (Double Clp-N motif-containing P-loop nucleoside triphosphate hydrolases superfamily protein): acts upstream of or within, IMP PMID:23893171
- KAI2 (alpha/beta-Hydrolases superfamily protein): acts upstream of or within, IMP PMID:26228149 | involved in, IBA

GO term: response to karrikin
Any process that results in a change in state or activity of a cell or an organism (in terms of movement, secretion, enzyme production, gene expression, etc.) as a result of a karrikin stimulus. Karrikins are signaling molecules in smoke from burning vegetation that trigger seed germination for many angiosperms (flowering plants).
Identifier: GO:0080167
Parent terms: is a response to abiotic stimulus
